Organism: Homo sapiens
Source: Probes & Drugs

Targets (7):
- MAPT (microtubule associated protein tau): biochemical pActivity 4.55
- GAA (alpha glucosidase): biochemical pActivity 5.35
- TSHR (thyroid stimulating hormone receptor): biochemical pActivity 5.9
- KMT2A (lysine methyltransferase 2A): biochemical pActivity 4.4
- FTL (ferritin light chain): biochemical pActivity 4.45
- MEN1 (menin 1): biochemical pActivity 4.4
- TGR: biochemical pActivity 4.65

Compound: PD233139
